GO term: NAD+ poly-ADP-ribosyltransferase activity
Species: Caenorhabditis elegans
Database: Gene Ontology annotations
Description: Catalysis of the reaction: NAD+ + (ADP-D-ribosyl)(n)-acceptor = nicotinamide + (ADP-D-ribosyl)(n+1)-acceptor.
Identifier: GO:0003950
Synonyms: NAD ADP-ribosyltransferase activity
Parent terms: is a pentosyltransferase activity
Aspect: molecular function
Evidence codes: IBA biological aspect of ancestor; IDA direct assay; IEA electronic annotation; IMP mutant phenotype; ISS sequence or structural similarity

Genes annotated directly (6):
- sir-2.2 (NAD-dependent protein deacylase sir-2.2): enables, IBA
- tank-1 (Poly): enables, IEA; ISS; IBA
- sir-2.3 (NAD-dependent protein deacylase sir-2.3): enables, IBA
- parp-2 (Poly): enables, IDA PMID:12145714; IDA PMID:15923155; IEA; IBA
- parp-1 (Poly): enables, IDA PMID:12145714; IDA PMID:15923155; IMP PMID:23870130; IEA; 1 more
- F45F2.10 (ANK_REP_REGION domain-containing protein): enables, IBA
